neuronal ceroid lipofuscinosis 6A
Rattus norvegicus, Rat Genome Database disease ontology annotations

A neuronal ceroid lipofuscinosis that is characterized by progressive decline of neurologic function, including visual deterioration in most, cognitive impairment, loss of motor function, and seizures and has material basis in homozygous mutation in the CLN6 gene on chromosome 15q21-q23.

Identifier: DOID:0110729
Synonyms: CLN6; CLN6A; neuronal ceroid lipofuscinosis 6; neuronal ceroid lipofuscinosis 6 variable age of onset
Parent terms: is a autosomal recessive disease; is a neuronal ceroid lipofuscinosis
Evidence codes: ISO sequence orthology; ISS sequence or structural similarity

Genes annotated directly (8):
- Cln6 (CLN6, transmembrane ER protein): ISO from OMIM; ISO from ClinVar PMID:11727201; ISO from CTD PMID:23516525; 1 more
- Glb1 (galactosidase, beta 1): ISO from ClinVar PMID:10338095
- Gsk3b (glycogen synthase kinase 3 beta): ISO from CTD PMID:23516525
- Mapk1 (mitogen activated protein kinase 1): ISO from CTD PMID:23516525
- Mapk3 (mitogen activated protein kinase 3): ISO from CTD PMID:23516525
- Smpd1 (sphingomyelin phosphodiesterase 1): ISO from ClinVar PMID:12369017
- Stx6 (syntaxin 6): ISO from CTD PMID:23516525
- Syp (synaptophysin): ISO from CTD PMID:23516525
